CCDC106 (Homo sapiens): relations recorded in MSigDB transcription factor motif sets

CCDC106 has its expression controlled by ESRRA; FOXF2; HNF4A; MAZ; NHLH1; NRF1; TCF3; ZEB1; ZIC1.